Organism: Caenorhabditis elegans
Source: WormEnrichr library Phenotypes WormBase 2018
Set type: genes associated with a phenotype

Genes (13):
- eri-3 (Reverse transcriptase domain-containing protein)
- eri-5 (Protein kinase domain-containing protein;Tudor domain-containing protein)
- fog-2 (F-box domain-containing protein)
- gld-1 (Female germline-specific tumor suppressor gld-1)
- mrpl-9 (Large ribosomal subunit protein bL9m)
- prg-1 (Piwi-like protein 1)
- prg-2 (pseudo)
- rpn-10 (26S proteasome non-ATPase regulatory subunit 4)
- spe-12 (uncharacterized protein)
- spe-26 (Spermatocyte protein spe-26)
- spe-29 (uncharacterized protein)
- spe-48 (UBA domain-containing protein)
- spe-8 (Spermatocyte protein spe-8)

Gene set: spermatogenesis defective hermaphrodite WBPhenotype:0001683
